Signature: Lymphoma_Ando03_15genes
Species: Homo sapiens
Database: GeneSigDB
Description: Table 1.  Fifteen highest-ranked genes for predicting outcome using SWEEP operator method
Tissue: Lymphoma
Study organism: Human
Platform: Custom cDNA Array
Source paper: PMID 14556665, Table11

Genes (7):
- SMAD4 (SMAD family member 4)
- CD9 (CD9 molecule)
- GSS (glutathione synthetase)
- SERPINA9 (serpin family A member 9)
- RPS3A (ribosomal protein S3A)
- PTPN2 (protein tyrosine phosphatase non-receptor type 2)
- RGS16 (regulator of G protein signaling 16)
